Organism: Homo sapiens
Source: DIANA-TarBase v9

Targets supported by HITS-CLIP (355):
SUPT7L TIMP3 TNKS B4GALT2 RAPGEF2 SLITRK1 LRP1 PCMTD1 TCF12 EEF2 MSH3 CALM3 NXPH3 EPHB1 PRRC2A THSD7A HMGB2 VPS35 TOP2B DDHD1 COPB2 HIKESHI PCNA GLOD4 WASF1
ARRDC3 KARS1 PPP1R12A NR2E1 NDUFS1 ARF3 PRR7 PDIA4 CBLL1 DIP2B RUVBL1 SAMD4B MAD2L1 CDC25A CNR1 MAVS THBS2 ATAD2B PCDHGC3 EPS8 BRD8 RUBCN TBC1D9 SPTAN1 ZNF609
BCL7B SLITRK6 TRIM37 TMEM248 KDM5C NLN OAZ2 TCOF1 KLF12 PRRC2C CABIN1 TRA2B SP1 SMARCD1 DDX46 SYNCRIP PAN2 RIPK1 KCNH8 NAPEPLD PICALM LDB1 SOX11 MLLT10 SUDS3
MATR3 TOP1 TEX2 JAZF1 HECTD1 CELSR2 DMXL2 HECTD4 PCDHA12 SYPL1 NSUN2 IP6K1 MORC3 NCOR1 DLD NSD1 NOLC1 PTPRG YEATS2 KRT8 DCAF11 HERC2 CHD4 SYDE2 PCDHA13
FNIP1 RAN TUT7 CBX2 EHMT2 AGO2 TEX10 UFD1 PDCD6IP RNF220 NSD3 SUGP1 CNNM1 MYT1L NUP160 SMAD1 GSKIP UTP15 SLC35F6 TOP2A GCH1 TMEM178B SHPRH SIPA1L1 HNRNPDL
FAM168A TMED10 ATP2C1 ADD2 GFOD1 TNRC6B H3-5 NFIB MTMR4 SDAD1 NRDC DCAF5 C22orf39 ATF4 RNF146 PCDHA2 RBM22 DDX24 ATP8B1 G3BP1 CSGALNACT2 AP1G2 UHMK1 OPA1 CENPO
OST4 DERPC MLEC SRSF2 ZCCHC8 CHML CHD8 USP19 HP1BP3 TCP1 CELF1 PBX1 MAGI3 ENSG00000290315 SEC63 CCDC28A RSBN1L GAB1 DIAPH1 CSTF3 EP300 CRYZL1 NR1D2 SLC25A6 CCDC186
NOL4L RASGRP1 CHDH SZT2 ATF7IP BMS1 YTHDF3 RBM39 MAP2 SIAH1 FBL MTCL1 PCDHA5 NEDD4L UBAP1 CELSR1 NLGN3 RPS6KB1 PLCB3 SPTLC2 PCDHA4 ADNP KMT2B CMIP BSN
NOP9 PCDHA1 ARHGEF12 BABAM2 USP34 ANKHD1 SUPT16H PCDHA10 GNAS PLK2 PCDHAC2 DNAJB2 IPO8 ANKRD9 ZNF655 MRPL33 GALNT1 DNAJC10 CSDE1 GATA3 ARPC4 PPP4R3B CFL2 HSPA8 SKIL
SET MED13 UNC13A HNRNPD PCDHA8 MLLT3 TMUB2 TAF5L HUWE1 KMT2A NFIX DNAJC7 PCDHAC1 MYC ASAP3 WDR6 LRRC70 G3BP2 GAREM1 BIRC6 PCDHA11 ARHGDIA GOLM2 NAP1L1 PCDHA9
ZNF292 RBBP7 BACE2 CHTF8 DEK NHSL3 RC3H2 SPAG1 LTV1 RPS14 NENF ANKHD1-EIF4EBP3 PTBP3 SCML2 WDR5 EFCAB14 SLC7A2 CENPL CARMIL1 LPP DCTN2 STRAP CCNA2 MCMBP PAK3
PCDHA3 ATP11A PTK2 COPS4 PCDH18 UBQLN1 ATP2B2 PHF8 BAZ2A MCM3 FLRT2 HIRA XPO7 TET3 CAPN7 MAT2A PCDHA6 H3C8 GPR107 RAB2A PCDHA7 ACTR2 POLR2H ASTE1 AP2B1
MYO1B DDX54 NAA50 PPP5C PPT2 ACACB TMCC1 SETD5 PEX1 FOXJ3 GTF3C1 NDFIP1 CSTPP1 STX1B ZC3H7A ERC1 ARID2 KDM5B PPP4R3A GAPVD1 STAM2 BARD1 WDR74 EIF4A3 USB1
KPNB1 ATP2A2 BLTP1 ENSG00000285238 GIGYF1 USP32 PANK3 ZNRF3 HNRNPM GPBP1L1 ADAR EIF3B EPHA7 XRN2 PPP2R1A TRIM28 MKI67 PUM1 EIF3CL BCL2L2 IQSEC1 RPL31 NOTCH3 BTBD7 CTR9
CCNE2 GREB1 DLG1 GRHL2 APP

microRNA: hsa-miR-9903
